PFOCR Pathway Figure Associations 2024
Organism: Homo sapiens
Source: Harmonizome
Sets of genes/proteins extracted from pathway figures in research publications using optical character recognition, updated for 2024

## PMC2696553__F1
Store-operated Ca2+ entry in T cells (Pathway Figure Optical Character Recognition, )
Genes: FOXP3, LAT, LCK, ORAI1

## PMC10418722__F12
Study on the Regulation Mechanism of Quality Deterioration Due to Chilling Stress and Dry Exposure during Anhydrous Storage and Transportation of Yesso Scallop Patinopecten yessoensis (Pathway Figure Optical Character Recognition, )
Genes: APP, JUN, OMP

## PMC10310354__F2
Function of Akkermansia muciniphila in type 2 diabetes and related diseases (Pathway Figure Optical Character Recognition, )
Genes: APOE, FGF19, PLIN2, UCP1

## PMC1768457__F1
CD14/toll-like receptor 4 (TLR4) intracellular signalling complex (Pathway Figure Optical Character Recognition, )
Genes: CD14, GPI, LBP, MYD88, TLR4, TRAF6

## PMC2768581__F2
Role of Cross Talk between PI3-Kinase and ERK/MAP Kinase Pathways in Artery-Vein Specification (Pathway Figure Optical Character Recognition, )
Genes: EPHB4, FOXC1, SHH

## PMC10216440__F2
CGRP cellular pathway (Pathway Figure Optical Character Recognition, )
Genes: ATF4, RAMP1, RUNX2, SP7

## PMC114459__F1
Mechanisms of ISG induction (Pathway Figure Optical Character Recognition, )
Genes: IRF3, STAT1, STAT2, TYK2

## PMC122866__F4
The pathway of PUFA synthesis in C (Pathway Figure Optical Character Recognition, )
Genes: FAT1, FAT2, FAT3, FAT4

## PMC3188673__F5
Vitamin D Metabolism and Function in the Skin (Pathway Figure Optical Character Recognition, )
Genes: APC, CCND1, DKK1, GSK3B

## PMC10982379__F3
Ferroptosis by PI3K/Akt signaling pathway: a promising therapeutic axis in cancer (Pathway Figure Optical Character Recognition, )
Genes: ANO1, GPX4, PTEN, SLC7A11

## PMC2643306__F1
Structure-function relationships in methionine adenosyltransferases (Pathway Figure Optical Character Recognition, )
Genes: BHMT, CBS

## PMC2391280__F1
A signaling pathway AKTing up in schizophrenia (Pathway Figure Optical Character Recognition, )
Genes: AKT1, COMT, DRD1, DRD2

## PMC10991369__F6
Comparative transcriptome analysis of Trichoderma reesei reveals different gene regulatory networks induced by synthetic mixtures of glucose and Beta-disaccharide (Pathway Figure Optical Character Recognition, )
Genes: ATF6, SEC13, SEC62, SVIP

## PMC10860821__F1
Three types of pyroptosis pathway (Pathway Figure Optical Character Recognition, )
Genes: CMPK2, GSDMD, MYD88, NLRP3, RIPK1, TLR4

## PMC2121320__F2
MTA family of coregulators in nuclear receptor biology and pathology (Pathway Figure Optical Character Recognition, )
Genes: BCAS3, HIF1A, MTA1, MTA2, MTA3, WNT4

## PMC11024860__F9
Working Model: HDAC6 maintains primordial follicle dormancy (Pathway Figure Optical Character Recognition, )
Genes: BDNF, HDAC6, NGF, TF, TSC2

## PMC2062474__F3
From Endosymbiont to Host-Controlled Organelle: The Hijacking of Mitochondrial Protein Synthesis and Metabolism (Pathway Figure Optical Character Recognition, )
Genes: FES, TH

## PMC10531820__F6
Regulatory T Cells in Cancer Treatment Resistance (Pathway Figure Optical Character Recognition, )
Genes: CD4, MTOR, PTEN

## PMC1483059__F10
Peculiar structure of the juxtanuclear actin network (Pathway Figure Optical Character Recognition, )
Genes: CDC42, RAC1, RHOA, SRC

## PMC10647767__F8
Developments in Genetics: Better Management of Ovarian Cancer Patients (Pathway Figure Optical Character Recognition, )
Genes: EGF, MTOR, STAT3

## PMC1618798__F3
Extrinsic apoptotic signaling pathway (Pathway Figure Optical Character Recognition, )
Genes: BID, FADD, FAS, TNF

## PMC11201617__F4
Hippo signaling pathway (Pathway Figure Optical Character Recognition, )
Genes: LATS1, LATS2, MST1, NF2, SAV1

## PMC2673236__F1
Schematic illustration of one-carbon metabolism pathway (Pathway Figure Optical Character Recognition, )
Genes: BHMT, MTHFR, MTR, MTRR

## PMC10900617__F8
ZnONPs disrupt lysosome activity and impair autophagic flux to facilitate exosome secretion in keratinocytes and macrophages (Pathway Figure Optical Character Recognition, )
Genes: NLRP3, TLR1, TLR3

## PMC3148577__F1
Metabolic networks of Corynebacterim glutamicum (a) and Brassica napus (b) corresponding to the experimental fluxes measured by [,]and []respectively (Pathway Figure Optical Character Recognition, )
Genes: AIDA, CIT, MAL, VASP, VCL

## PMC1522081__F7
Involvement of MACF1 in the Wnt/Beta-catenin signaling pathway (Pathway Figure Optical Character Recognition, )
Genes: APC, CAT, GSK3B, LRP5, LRP6

## PMC3149098__F6
GProX Pathway Analysis of the Cellular Response to EGF Stimulation (Pathway Figure Optical Character Recognition, )
Genes: AR, BTC, MAFK, MCAM, PIR

## PMC2427336__F9
A schematic summarizing ER stress response pathways in cells compensating for deficiency of the ER stress response kinase, PERK (Pathway Figure Optical Character Recognition, )
Genes: ATF4, ATF6, XBP1

## PMC10865529__F5
Phenolic metabolic pathways and associated network diagrams (Pathway Figure Optical Character Recognition, )
Genes: CAD, CCR2, CCR4, CCR5, CCR8, COMT

## PMC1862519__F1
Intracellular signaling cascades activated by BDNF-stimulated autophosphorylation of TrkB receptors may affect prominent pathways responsible for elevations of intracellular Ca2+ levels in neurons (Pathway Figure Optical Character Recognition, )
Genes: AKT1, BDNF, GAB1, GRB2, PI3, SHE

